DAN1
Saccharomyces cerevisiae, YeastEnrichr library GO Biological Process 2018

Set type: genes annotated to a Gene Ontology biological process

Genes (13):
CMP2, CNB1, CRR1, EXG1, EXG2, HPF1, INP51, INP52, INP53, MHP1, PRS1, TPS2, UBC7
